# Porphobilinogen synthase deficiency

Organism: Homo sapiens
Source: DisGeNET, all sources
Class: Disease or Syndrome

Score 0.3 or more (1):
ALAD

Score below 0.1, mostly text-mined (5):
PPOX, CPOX, HMBS, SLCO6A1, GSTK1

UMLS: C0268328
